septum primum development
Mus musculus, Gene Ontology annotations

The progression of the septum primum over time, from its formation to the mature structure.

Identifier: GO:0003284
Parent terms: is a atrial septum development
Child terms with annotated genes: atrial septum primum morphogenesis (5)
Aspect: biological process
Evidence codes: IMP mutant phenotype

Genes annotated directly (1):
- Gja5 (gap junction protein, alpha 5): acts upstream of or within, IMP PMID:10969038

Further genes annotated to more specific terms (5):
Nsd2, Tgfb2, Gata4, Acvr1, Sox4
